# regulation of conidiophore development

Organism: Aspergillus nidulans FGSC A4
Source: Gene Ontology annotations
Aspect: biological process
Evidence codes: IMP mutant phenotype

Any process that modulates the frequency, rate or extent of conidiophore development, a process that leads to the formation of a conidiophore. The conidiophore is a specialized hypha that extends aerially from the growth substrate and bears conidia, or asexual spores.

Genes annotated directly (1):
- ANIA_00988 (protein lkh1): acts upstream of or within, IMP PMID:23516554

Further genes annotated to more specific terms (2):
ANIA_08741, stuA

Identifier: GO:0070793
Parent terms: is a regulation of spore-bearing organ development
Regulates: regulates conidiophore development
Child terms with annotated genes: positive regulation of conidiophore development (2)
